Cricetid gammaherpesvirus 2: curated Gene Ontology annotations
Source: UniProt-GOA
Evidence codes: IPI physical interaction

protein binding (molecular function, GO:0005515)
- RHVP.R17 (Uncharacterized protein): enables, IPI with UniProtKB:P10148 PMID:26671708; enables, IPI with UniProtKB:P10855 PMID:26671708
